# modulation of transcription in other organism involved in symbiotic interaction

Organism: Homo sapiens
Source: Harmonizome dataset GO Biological Process Annotations 2015
Set type: biological process

Any process in which an organism modulates the frequency, rate or extent of transcription in a second organism, where the two organisms are in a symbiotic interaction. (Gene Ontology, GO_0052312)

Genes (21):
CCL3, TARDBP, REST, HDAC1, EP300, SMARCA4, NTRK3, CCL5, HMGA2, LEF1, HPN, JUN, SMARCB1, TFAP4, SNW1, TAF11, CHD1, POU2F3, SP1, ZNF639, INPP5K

Link: http://amigo.geneontology.org/amigo/term/GO:0052312
